# HP_EXAGGERATED_CUPID_S_BOW

Organism: Homo sapiens
Source: MSigDB 2026.2.Hs, Human Phenotype Ontology

Exaggerated cupid's bow. More pronounced paramedian peaks and median notch of the Cupid's bow. [PMID:19125428]

Members (46):
ARID2, ATP1A2, ATP1A3, B3GLCT, CACNA1A, CAMSAP1, CHD8, CLCN3, DLK1, DNMT3A, EXOC2, GPC4, H3-3A, HNRNPK, HNRNPU, JARID2, KDM2B, KIF7, KMT2A, MED25, MED27, MEG3, MT-TL2, MYT1L, NRCAM,
NXN, PIGT, POGZ, RALA, RHOBTB2, RNU5B-1, ROR2, RTL1, SCN2A, SLC1A3, SLC2A1, SLC35A2, SMARCA2, SNIP1, SOX4, SUPT16H, TBCK, TMEM94, TRIP12, ZMIZ1, ZNF462

Exact source: HP:0002263
